# ZNF20 (zinc finger protein 20)

Organism: Homo sapiens
Source: ChEA3, GTEx co-expression library
Content: the 300 genes whose expression follows the factor's most closely across GTEx samples

Co-expressed genes (300):
NOXRED1, DUSP18, ZNF200, CMTM1, SIRPD, MTX1, CFAP92, ZNF646, KIF27, ZNF487, FAM209A, CATSPER1, VCF1, CNOT10, SLC26A8, FAM209B, SOFU1, SPATC1, WDR53, RSPH9, FAM238A, HARBI1, APH1B, TEX22, SPDYE1,
MAK, TMPO-AS1, ARRDC5, R3HCC1L, SWT1, ARMC12, DUS2, CSNK1G1, SMPD2, PIGV, H3-5, FBXL13, ISG20L2, RSPH14, ZKSCAN4, VRK3, TSSK4, LRR1, HROB, EHD1, EFCAB8, GARIN1A, ATRIP, C3orf38, NUP214,
MED26, TACC3, SAMD15, CCDC126, POC5, RAE1, UVRAG-DT, MIR3150BHG, GK3, RNF138, SUPT20H, TESMIN, ANKMY1, SLC22A16, C2orf42, RPP38, ROPN1L, CMTM2, RPGRIP1, CSNK1G2-AS1, SPMIP4, ATP6V1E2, HSPA1L, ZMYND15, SENP1,
IQCN, C6orf163, LOXHD1, BRAP, DBF4, TSPAN16, DRICH1, PRMT2IP, RNF19B, CEP295NL, JARID2-AS1, KIF2C, CNTD1, LINC01531, RNF32, STPG4, FAM229A, PRMT5-AS1, ZNF829, IRAG1-AS1, DNAAF11, KIAA0586, B3GALT4, HENMT1, SHOC1,
DYRK4, PHKG2, EGLN2, CPSF3, ZFAND4, C12orf42, MFSD6L, C11orf65, SPATA3-AS1, CCNA1, PLSCR2, PSENEN, DDX20, TSSK3, LINC01191, CENPU, UBE2J2, TTC7A, CNTRL, NUP155, TDRD9, COIL, ETV2, UBQLNL, SMG7-AS1,
ST7L, ADAT1, SLC22A14, ACTL10, ZNF473, MEI1, DNAJC4, CNGA4, NSUN7, SPMIP3, CDKN3, MRGBP, LINC01890, RABIF, JPT1, PROCA1, RFPL3S, NUP98, CPA5, SAXO4, TBL2, ACRBP, FAM194C, SUV39H2, NT5DC4,
ABHD16B, PMFBP1, GTSF1, SAYSD1, HYLS1, CFAP97D1, NDUFV2-AS1, EXOSC4, IFT56, ITPRIPL1, YBEY, PABPC3, SPDYA, PP2D1, RGSL1, ODF2, CIMIP4, PIPSL, HOMEZ, ZC3H11D, CALR3, MAP3K14-AS1, RIBC2, CCDC89, GTSF1L,
TULP2, KLHL10, LRRC18, LEF1-AS1, SPATA33, CCDC7, C1orf56, WBP2NL, FBXO24, SUN3, NELFE, TXNDC2, CNBD2, TMCO2, BANF2, RNF148, MSL3B, PGK2, SPATA12, NT5C1B, ZNHIT2, CCDC70, ZDHHC19, CRISP2, FAM186B,
CCIN, DNAJC5B, BOD1L2, FNDC8, PLCZ1, TEKT5, CEP162, UBE2U, UBQLN3, MEX3C, LRRIQ3, SRRM5, CSMD2-AS1, C9orf153, TBATA, CCDC200, BTG4, ACTL7A, SPA17, SAXO1, TCP11, EQTN, ACTRT2, IQCF1, DAB1-AS1,
TBC1D21, GARIN1B, TRIML1, SPATA31G1, IGSF11-AS1, POC1A, FTMT, TBP, RNFT1, LINC00927, LYZL1, GLB1L, ARMH2, ASB17, CFAP184, TEX38, MARCHF10, ACTRT3, GSG1, CCDC185, CHCT1, LINC01095, IRGC, CCDC196, LINC01304,
UBL4B, TSKS, LYZL2, CAGE1, NSUN4, C11orf42, PPP1R2B, SPATA31F1, TTLL8, PHACTR2-AS1, EFCAB6, SPMAP2, SUN5, CCT8L2, ACTL9, ADAM29, DDI1, GARIN2, TMEM270, CIMIP2A, DRC7, C9orf43, BPIFA3, TSGA13, SOX30,
TSACC, IQCF3, FAM217A, ADAD1, GARIN5B, CCDC27, SPACA7, FNDC11, RNF151, LARGE-AS1, CST13P, C16orf82, LYAR, SPACA1, FSCN3, PPP1R35, LINC02583, STPG3, LINC02901, PRR30, TPD52L3, TTC29, PDCL2, LINC01539, GAPDHS
